# positive regulation of phagosome maturation

Organism: Mus musculus
Source: Gene Ontology annotations
Aspect: biological process
Evidence codes: IMP mutant phenotype

Any process that activates or increases the frequency, rate or extent of phagosome maturation.

Genes annotated directly (1):
- Pla2g5 (phospholipase A2, group V): involved in, IMP PMID:19342668

Identifier: GO:1905164
Synonyms: up regulation of phagosome maturation; up-regulation of phagosome maturation; upregulation of phagosome maturation
Parent terms: is a positive regulation of organelle organization; is a regulation of phagosome maturation
Regulates: positively regulates phagosome maturation
